Organism: Homo sapiens
Source: miEAA, GO Annotations indirect mature

microRNAs (174):
hsa-miR-1-3p, hsa-miR-103a-2-5p, hsa-miR-106b-5p, hsa-miR-1224-3p, hsa-miR-1229-3p, hsa-miR-1233-5p, hsa-miR-1234-3p, hsa-miR-1249-5p, hsa-miR-1260a, hsa-miR-1260b, hsa-miR-1273h-5p, hsa-miR-128-3p, hsa-miR-1286, hsa-miR-1321, hsa-miR-149-3p, hsa-miR-16-5p, hsa-miR-1827, hsa-miR-185-3p, hsa-miR-1910-3p, hsa-miR-192-3p, hsa-miR-193b-5p, hsa-miR-199a-5p, hsa-miR-19a-3p, hsa-miR-19b-3p, hsa-miR-216b-3p,
hsa-miR-223-3p, hsa-miR-23a-3p, hsa-miR-2467-3p, hsa-miR-26b-5p, hsa-miR-298, hsa-miR-30b-3p, hsa-miR-30d-5p, hsa-miR-3121-5p, hsa-miR-3151-5p, hsa-miR-3170, hsa-miR-3183, hsa-miR-3191-5p, hsa-miR-326, hsa-miR-330-5p, hsa-miR-335-5p, hsa-miR-340-3p, hsa-miR-3529-3p, hsa-miR-3612, hsa-miR-3614-5p, hsa-miR-3646, hsa-miR-3664-3p, hsa-miR-3680-5p, hsa-miR-3689a-3p, hsa-miR-3689b-3p, hsa-miR-3689c,
hsa-miR-377-5p, hsa-miR-3929, hsa-miR-3937, hsa-miR-3977, hsa-miR-4252, hsa-miR-4257, hsa-miR-4271, hsa-miR-4283, hsa-miR-4433a-3p, hsa-miR-4433b-3p, hsa-miR-4436a, hsa-miR-4478, hsa-miR-4480, hsa-miR-4489, hsa-miR-4492, hsa-miR-4498, hsa-miR-4505, hsa-miR-4510, hsa-miR-4537, hsa-miR-455-3p, hsa-miR-4684-5p, hsa-miR-4695-5p, hsa-miR-4709-3p, hsa-miR-4711-5p, hsa-miR-4723-3p,
hsa-miR-4725-3p, hsa-miR-4728-5p, hsa-miR-4731-5p, hsa-miR-4739, hsa-miR-4740-3p, hsa-miR-4746-3p, hsa-miR-4747-5p, hsa-miR-4756-5p, hsa-miR-4768-3p, hsa-miR-4779, hsa-miR-4798-3p, hsa-miR-485-5p, hsa-miR-5000-3p, hsa-miR-5001-5p, hsa-miR-5004-5p, hsa-miR-504-3p, hsa-miR-507, hsa-miR-510-5p, hsa-miR-512-5p, hsa-miR-518c-5p, hsa-miR-5196-5p, hsa-miR-548ac, hsa-miR-548as-3p, hsa-miR-548bb-3p, hsa-miR-548d-3p,
hsa-miR-548h-3p, hsa-miR-548z, hsa-miR-552-3p, hsa-miR-557, hsa-miR-5690, hsa-miR-5694, hsa-miR-574-5p, hsa-miR-5787, hsa-miR-603, hsa-miR-6077, hsa-miR-6086, hsa-miR-6127, hsa-miR-6129, hsa-miR-6130, hsa-miR-6133, hsa-miR-6134, hsa-miR-615-3p, hsa-miR-6499-3p, hsa-miR-650, hsa-miR-6500-3p, hsa-miR-6511a-3p, hsa-miR-6511a-5p, hsa-miR-6511b-3p, hsa-miR-6515-5p, hsa-miR-6516-5p,
hsa-miR-665, hsa-miR-6715a-3p, hsa-miR-6715b-3p, hsa-miR-6729-3p, hsa-miR-6764-3p, hsa-miR-6769b-3p, hsa-miR-6771-3p, hsa-miR-6778-5p, hsa-miR-6779-5p, hsa-miR-6780a-5p, hsa-miR-6780b-5p, hsa-miR-6782-5p, hsa-miR-6783-5p, hsa-miR-6785-5p, hsa-miR-6797-5p, hsa-miR-6799-5p, hsa-miR-6807-5p, hsa-miR-6817-3p, hsa-miR-6824-3p, hsa-miR-6827-3p, hsa-miR-6840-3p, hsa-miR-6855-5p, hsa-miR-6867-5p, hsa-miR-6872-5p, hsa-miR-6873-5p,
hsa-miR-6880-5p, hsa-miR-6883-5p, hsa-miR-6884-5p, hsa-miR-6885-3p, hsa-miR-6892-3p, hsa-miR-6894-5p, hsa-miR-7106-5p, hsa-miR-7107-5p, hsa-miR-7151-3p, hsa-miR-7154-3p, hsa-miR-7155-5p, hsa-miR-7160-5p, hsa-miR-7162-3p, hsa-miR-762, hsa-miR-764, hsa-miR-766-5p, hsa-miR-7854-3p, hsa-miR-7977, hsa-miR-8064, hsa-miR-8065, hsa-miR-877-3p, hsa-miR-92a-1-5p, hsa-miR-92a-2-5p, hsa-miR-93-5p

microRNA set: glucose import in response to insulin stimulus (GO:0044381)
